GO term: positive regulation of reproductive process
Species: Macaca mulatta
Database: Gene Ontology annotations
Description: Any process that activates or increases the frequency, rate or extent of reproductive process.
Identifier: GO:2000243
Parent terms: is a positive regulation of biological process; is a regulation of reproductive process
Regulates: positively regulates reproductive process
Child terms with annotated genes: positive regulation of meiotic cell cycle (13); positive regulation of ovulation (2); positive regulation of oocyte maturation (2); positive regulation of trophoblast cell migration (6); positive regulation of flagellated sperm motility (10); positive regulation of sperm capacitation (2); positive regulation of synaptonemal complex assembly (1); positive regulation of meiotic chromosome separation (1); positive regulation of fertilization (4); positive regulation of gonad development (6); positive regulation of acrosome reaction (9); positive regulation of acrosomal vesicle exocytosis (1); positive regulation of antral ovarian follicle growth (1)
Aspect: biological process
Evidence codes: IEA electronic annotation

Genes annotated directly (3):
- LOC695594: involved in, IEA
- PRSS37 (serine protease 37): involved in, IEA
- PRSS58 (serine protease 58): involved in, IEA

Further genes annotated to more specific terms (47):
ACVR1B, ADAM7, AGO2, BNC1, C1QBP, CACNA1H, CCDC87, CCR6, CDC25A, CDC25B, CDC25C, CFAP69, CITED2, DEFB1, DHX37, GLRA1, HYAL3, INHBA, INHBB, IQCF1, LHFPL2, LOC717517, MAPK15, MEIOC, NPR2,
NR5A1, OR4M1, PLCB1, PRDM14, RAD51AP1, RBM46, REDIC1, SIRT2, SMURF2, SOX9, SRY, STRA8, SYDE1, TACR1, TACR2, TACR3, TMPRSS12, VEGFA, YTHDC2, ZFPM2, ZP3, ZP4
